# lysophospholipase C activity

Organism: Homo sapiens
Source: Gene Ontology annotations
Aspect: molecular function
Evidence codes: IDA direct assay; IEA electronic annotation; ISS sequence or structural similarity

Hydrolysis of a lysoglycerophospholipid at the first phosphodiester bond between the phosphate and glycerol.

Genes annotated directly (3):
- GDPD2 (glycerophosphodiester phosphodiesterase domain containing 2): enables, IDA PMID:32629025; IDA PMID:32917725; IEA
- PLCG1 (phospholipase C gamma 1): enables, ISS
- PLCH1 (phospholipase C eta 1): enables, IDA PMID:15702972

Identifier: GO:0140324
Parent terms: is a C-type glycerophospholipase activity
